dTMP biosynthetic process
Dictyostelium discoideum, Gene Ontology annotations

The chemical reactions and pathways resulting in the formation of dTMP, deoxyribosylthymine monophosphate (2'-deoxyribosylthymine 5'-phosphate).

Identifier: GO:0006231
Synonyms: dTMP anabolism; dTMP biosynthesis; dTMP formation; dTMP synthesis
Parent terms: is a pyrimidine deoxyribonucleoside monophosphate biosynthetic process; is a pyrimidine deoxyribonucleotide biosynthetic process; is a dTMP metabolic process
Child terms with annotated genes: dTMP salvage (1)
Aspect: biological process
Evidence codes: IBA biological aspect of ancestor; IEA electronic annotation; IGI genetic interaction

Genes annotated directly (1):
- thyA (thymidylate synthase): acts upstream of or within, IGI PMID:2813371 | involved in, IEA; IBA

Further genes annotated to more specific terms (1):
- thyB (calmodulin-binding protein)
